AMP binding
Drosophila melanogaster, Gene Ontology annotations

Binding to AMP, adenosine monophosphate.

Identifier: GO:0016208
Parent terms: is a adenyl ribonucleotide binding; is a anion binding; is a cation binding
Aspect: molecular function
Evidence codes: IBA biological aspect of ancestor; IEA electronic annotation; NAS non-traceable author statement

Genes annotated directly (3):
- AcCoAS (Acetyl Coenzyme A synthase): enables, IEA
- SNF4Agamma (SNF4/AMP-activated protein kinase gamma subunit): enables, IBA
- Aprt (Adenine phosphoribosyltransferase): enables, IBA

Complexes and other annotated entities (1):
- AMPK complex: enables, NAS PMID:27729213
